Disease: Chediak-Higashi Syndrome
Species: Homo sapiens
Database: DisGeNET, all sources
UMLS: C0007965
Class: Disease or Syndrome

Score 0.3 or more (1):
LYST

Score below 0.1, mostly text-mined (40):
- VPS13B (vacuolar protein sorting 13 homolog B)
- AP3B1 (adaptor related protein complex 3 subunit beta 1)
- ACTB (actin beta)
- ADAM8 (ADAM metallopeptidase domain 8)
- ANXA5 (annexin A5)
- BMP1 (bone morphogenetic protein 1)
- CHM (CHM Rab escort protein)
- CTLA4 (cytotoxic T-lymphocyte associated protein 4)
- FGL1 (fibrinogen like 1)
- HLCS (holocarboxylase synthetase)
- HPS1 (HPS1 biogenesis of lysosomal organelles complex 3 subunit 1)
- IDH1 (isocitrate dehydrogenase (NADP(+)) 1)
- IDH2 (isocitrate dehydrogenase (NADP(+)) 2)
- LAMP1 (lysosome associated membrane protein 1)
- LTC4S (leukotriene C4 synthase)
- MPO (myeloperoxidase)
- OCA2 (OCA2 melanosomal transmembrane protein)
- PRKAA1 (protein kinase AMP-activated catalytic subunit alpha 1)
- PRKAA2 (protein kinase AMP-activated catalytic subunit alpha 2)
- PRKAB1 (protein kinase AMP-activated non-catalytic subunit beta 1)
- TRBV20OR9-2 (T cell receptor beta variable 20/OR9-2 (non-functional))
- TFF1 (trefoil factor 1)
- TLR2 (toll like receptor 2)
- TLR4 (toll like receptor 4)
- TYR (tyrosinase)
- TYRP1 (tyrosinase related protein 1)
- RAB7A (RAB7A, member RAS oncogene family)
- RAB9A (RAB9A, member RAS oncogene family)
- VPS39 (VPS39 subunit of HOPS complex)
- PIK3R4 (phosphoinositide-3-kinase regulatory subunit 4)
- CYCS (cytochrome c, somatic)
- NBEAL1 (neurobeachin like 1)
- FSD1 (fibronectin type III and SPRY domain containing 1)
- FSD1L (fibronectin type III and SPRY domain containing 1 like)
- SYTL3 (synaptotagmin like 3)
- RAB7B (RAB7B, member RAS oncogene family)
- MIR25 (microRNA 25)
- MIR96 (microRNA 96)
- MIR525 (microRNA 525)
- MIR622 (microRNA 622)
